Organism: Saccharomyces cerevisiae S288C
Source: Saccharomyces Genome Database phenotype annotations

Genes whose perturbation gives this phenotype (3):
- ENA1 (Na(+)/Li(+)-exporting P-type ATPase ENA1): null, classical genetics PMID:16879429
- CNB1 (calcineurin regulatory subunit B): null, classical genetics PMID:36933821
- SMI1 (Smi1p): null, classical genetics PMID:36933821

Phenotype: metal resistance: decreased (lithium chloride)
Parent terms: is a metal resistance: decreased
